# GOBP_POSITIVE_REGULATION_OF_D_GLUCOSE_IMPORT_ACROSS_PLASMA_MEMBRANE

Organism: Homo sapiens
Source: MSigDB 2026.2.Hs, GO biological process

positive regulation of D-glucose import across plasma membrane

Members (31):
- ADIPOQ (adiponectin, C1Q and collagen domain containing)
- AKT1 (AKT serine/threonine kinase 1)
- AKT2 (AKT serine/threonine kinase 2)
- APPL1 (adaptor protein, phosphotyrosine interacting with PH domain and leucine zipper 1)
- ARPP19 (cAMP regulated phosphoprotein 19)
- C1QTNF12 (C1q and TNF related 12)
- CAPN10 (calpain 10)
- CLTCL1 (clathrin heavy chain like 1)
- CREBL2 (cAMP responsive element binding protein like 2)
- ERFE (erythroferrone)
- FGF19 (fibroblast growth factor 19)
- FGF21 (fibroblast growth factor 21)
- IGF1 (insulin like growth factor 1)
- INS (insulin)
- INSR (insulin receptor)
- IRS1 (insulin receptor substrate 1)
- IRS2 (insulin receptor substrate 2)
- ITLN1 (intelectin 1)
- MIR223 (microRNA 223)
- NFE2L2 (NFE2 like bZIP transcription factor 2)
- OCLN (occludin)
- OPN3 (opsin 3)
- OSBPL8 (oxysterol binding protein like 8)
- PIK3R1 (phosphoinositide-3-kinase regulatory subunit 1)
- POU4F2 (POU class 4 homeobox 2)
- PRKCI (protein kinase C iota)
- PTH (parathyroid hormone)
- PTPN11 (protein tyrosine phosphatase non-receptor type 11)
- RAP1A (RAP1A, member of RAS oncogene family)
- RHOQ (ras homolog family member Q)
- SORBS1 (sorbin and SH3 domain containing 1)

Exact source: GO:0046326
